# acinar cell differentiation

Organism: Rattus norvegicus
Source: Gene Ontology annotations
Aspect: biological process
Evidence codes: ISO sequence orthology

The epithelial cell differentiation process in which a relatively unspecialized cell acquires specialized features of an acinar cell, a secretory cell that is grouped together with other cells of the same type to form grape-shaped clusters known as acini.

Genes annotated directly (2):
- Prox1 (prospero homeobox 1): acts upstream of or within, ISO
- Zfp800 (zinc finger protein 800): acts upstream of or within, ISO

Identifier: GO:0090425
Parent terms: is a glandular epithelial cell differentiation
